Organism: Homo sapiens
Source: Gene Ontology annotations
Aspect: biological process
Evidence codes: IEA electronic annotation

Genes annotated directly (1):
- CAV3 (caveolin 3): involved in, IEA

GO term: negative regulation of membrane depolarization during cardiac muscle cell action potential
Any process that stops, prevents or reduces the frequency, rate or extent of membrane depolarization during a cardiac muscle cell action potential.
Identifier: GO:1900826
Synonyms: down regulation of membrane depolarization during cardiac muscle cell action potential; down-regulation of membrane depolarization during of cardiac muscle cell action potential; downregulation of membrane depolarization during cardiac muscle cell action potential
Parent terms: is a regulation of membrane depolarization during cardiac muscle cell action potential; is a negative regulation of membrane depolarization
Regulates: negatively regulates membrane depolarization during cardiac muscle cell action potential
